chemical compound accumulation: decreased (succinate(1-))
Saccharomyces cerevisiae S288C, Saccharomyces Genome Database phenotype annotations

Parent terms: is a chemical compound accumulation: decreased

Genes whose perturbation gives this phenotype (1):
- UGA2 (succinate-semialdehyde dehydrogenase (NAD(P)(+))): null, classical genetics, succinate increased by 2-fold relative to the 3-fold increase observed in wt PMID:27037708
